Gene set: tRNA (guanine) methyltransferase activity (GO:0016423)
Species: Caenorhabditis elegans
Database: WormEnrichr library GO Molecular Function GeneRIF
Set type: genes linked to the term through PubMed papers that mention both

Genes (9):
- prmt-5 (Protein arginine N-methyltransferase 5)
- hlh-30 (Helix-loop-helix protein 30)
- prmt-1 (Protein arginine N-methyltransferase 1)
- mttu-1 (putative mitochondrial tRNA-specific 2-thiouridylase 1)
- sup-7 (tRNA-Trp)
- gars-1 (Glycine--tRNA ligase)
- mtcu-2 (Protein MTO1 homolog, mitochondrial)
- mtcu-1 (TrmE-type G domain-containing protein)
- rtcb-1 (RNA-splicing ligase RtcB homolog)
